Organism: Homo sapiens
Source: miEAA, GO Annotations indirect mature

microRNAs (15):
- hsa-miR-567
- hsa-miR-4798-5p
- hsa-miR-6740-5p
- hsa-miR-1229-3p
- hsa-miR-1322
- hsa-miR-3662
- hsa-miR-3140-3p
- hsa-miR-215-5p
- hsa-miR-4307
- hsa-miR-24-3p
- hsa-miR-8088
- hsa-let-7b-5p
- hsa-miR-615-3p
- hsa-miR-192-5p
- hsa-miR-221-3p

microRNA set: chromatin looping (GO:0140588)
